Organism: Rattus norvegicus
Source: Rat Genome Database disease ontology annotations
Evidence codes: ISO sequence orthology

Genes annotated directly (1):
- Rfx6 (regulatory factor X, 6): ISO from CTD; ISO from OMIM; ISO from ClinVar PMID:18414213

Disease: Mitchell-Riley Syndrome
Identifier: DOID:9007412
Synonyms: HYPOPLASTIC PANCREAS-INTESTINAL ATRESIA-HYPOPLASTIC GALLBALDER SYNDROME; MTCHRS; neonatal diabetes with pancreatic hypoplasia, intestinal atresia, and gallbladder aplasia or hypoplasia; RFX6-RELATED CONDITION
Parent terms: is a gallbladder disease; is a intestinal atresia; is a syndrome; is a diabetes mellitus
